# CTCF 18555785 CHIPSEQ MESC MOUSE

Organism: Mus musculus (genes given as human orthologs)
Source: ChEA3, literature ChIP-seq library
Content: genes bound by the factor in one published ChIP-seq study

Putative targets (1272):
AAAS, AADAT, AARS2, ABCA2, ABCA3, ABCB8, ABCC10, ABCD1, ABCG1, ABHD14B, ABLIM3, ABT1, ACKR3, ACOT11, ACOT2, ACTR1A, ACVR1C, ADAMTS17, ADAMTSL5, ADAR, ADCK5, ADH1A, ADIPOR1, ADNP, ADPGK,
ADPRHL1, ADPRS, ADRA1D, ADRA2A, ADRA2B, ADRM1, ADSL, AFAP1L2, AGFG1, AGO1, AGO2, AHCYL1, AHRR, AIPL1, AJUBA, ALDH16A1, ALDH1A2, ALDH5A1, ALDH7A1, ALG5, ALKBH2, ALKBH4, ALKBH7, ALMS1, ALS2,
AMACR, AMIGO3, AMOT, AMPH, ANGPTL4, ANKRD13D, ANKRD2, ANKRD39, ANKRD42, ANKRD46, ANKRD52, ANKRD6, ANKS1A, ANO6, ANP32B, AP1M1, AP4E1, APBA1, APBA2, APBB2, APEX2, API5, APP, AQR, ARHGEF17,
ARL2, ARL5C, ARL8B, ARMC5, ARPC3, ARVCF, ASB4, ASB6, ASF1A, ASF1B, ASIC2, ASIC5, ASNSD1, ASS1, ATAD5, ATCAY, ATL1, ATP2A3, ATP2C1, ATP5F1D, ATP5MC2, ATP5PB, ATP6V0D1, ATP6V1D, ATP6V1G2,
ATP7A, ATXN2L, ATXN3, ATXN7L1, AURKAIP1, AZI2, B3GALNT1, B3GLCT, B3GNT2, B4GALNT1, B9D1, BAMBI, BCL11B, BCL2L1, BCL6B, BCL7A, BDH2, BECN1, BIRC3, BMP1, BMS1, BOLA2, BPTF, BRD7, BRPF3,
BSPRY, BTBD10, BTBD16, BTBD6, BTC, BTNL10P, BUD13, C1QA, C1QBP, C1QL1, C1RL, CABIN1, CACYBP, CADM1, CALB2, CAMK1D, CAPN1, CAPN8, CARM1, CARMIL1, CASKIN2, CASP2, CBL, CBLC, CBLN1,
CBX2, CCBE1, CCDC122, CCDC124, CCDC126, CCDC13, CCDC59, CCDC83, CCDC85A, CCDC90B, CCIN, CCNA2, CCNC, CCNY, CCT7, CD164, CDC123, CDC25A, CDC73, CDH23, CDH24, CDIPT, CDK18, CDK9, CDKL4,
CDS2, CEBPA, CEBPD, CELF1, CEMIP2, CENPB, CENPS, CEP120, CEP164, CEP85, CERCAM, CERK, CFAP184, CGNL1, CHD1L, CHD9, CHIT1, CHMP1A, CHRM5, CHRNA7, CHST7, CIAO3, CIDEB, CILK1, CITED2,
CIZ1, CLCN3, CLDN1, CLEC2D, CLN5, CLPTM1, CLU, CMTM5, CNIH1, CNNM3, CNNM4, CNPY1, CNTNAP1, CNTNAP3, COG2, COIL, COL23A1, COL27A1, COL6A2, COMMD1, COMTD1, COPG1, COQ2, CORO1C, CORO2B,
COX15, COX5A, CPE, CPNE4, CPNE8, CPSF1, CPT1A, CRBN, CRHR1, CRISP2, CRLS1, CRYBA2, CRYZ, CSK, CSNK2B, CTDSP1, CTSA, CTSH, CUEDC2, CUL4A, CUL5, CWF19L2, CXCL2, CXCR4, CYB561,
CYB561A3, CYP1B1, DAB1, DAB2, DACT3, DAPK2, DBT, DCAF12L1, DDB2, DDO, DDT, DDX18, DDX20, DDX24, DDX41, DDX46, DDX47, DECR2, DEF6, DENR, DEPDC1B, DET1, DGCR6, DGKZ, DHFR,
DHRS13, DHRS4, DHX16, DHX30, DHX34, DHX57, DHX8, DIRAS2, DISP3, DKK3, DLC1, DLG3, DLGAP4, DNAJB9, DNAJC1, DNAJC11, DNER, DNM1, DNMT3A, DNPEP, DOCK5, DOK7, DOP1B, DPEP3, DPH7,
DPP8, DPY19L4, DPYSL3, DRC2, DTD1, DTL, DTX3L, DTX4, DUSP1, DUSP23, DYNC1LI2, ECHDC1, EDAR, EDN1, EHD1, EHD2, EHD3, EID2, EIF2AK1, EIF2S1, EIF3F, EIF3G, EIF5A, EIF5B, ELF3,
ELOB, ELOVL2, EMILIN2, EML1, ENTPD6, EP400, EPB41L4A, EPDR1, EPHA1, EPHB1, EPHB3, EPHB4, EPS8, ERC2, ERCC4, ERI1, ERLIN2, ESCO1, ESR2, ETS2, EXOG, EXOSC6, EXOSC8, EXT2, FAF2,
FAIM2, FARP1, FBL, FBXL9P, FBXO32, FBXO34, FBXO42, FBXO7, FBXO9, FCHO2, FCHSD2, FGFR2, FHOD3, FKBP5, FLRT3, FMNL3, FMOD, FNBP1, FNTB, FOSB, FOXA3, FOXD2, FOXO6, FOXS1, FPGS,
FRG1, FRS3, FTO, FUCA1, FXR2, G0S2, GAA, GAB1, GADD45GIP1, GALR1, GAS2L1, GATA6, GATB, GCC1, GCLM, GCNT1, GCSAM, GDA, GDF5, GDF7, GDPD5, GEMIN4, GET1, GFI1B, GFM1,
GGA1, GGNBP1, GHR, GIGYF1, GIMAP8, GINS4, GJC2, GLE1, GLI1, GLI2, GLIPR2, GLRA2, GMFG, GNA14, GNAS, GNPTAB, GORASP2, GOSR1, GOT2, GPANK1, GPR108, GRHL3, GRIK4, GRIN2B, GRK2,
GRK4, GRK5, GRPR, GSTM1, GTF2H2, GTPBP4, GULP1, GYPA, H1-10, H1-9P, H4C11, HAPLN2, HARS1, HASPIN, HCAR1, HDDC3, HES2, HIBADH, HIF1AN, HINT2, HIPK4, HM13, HMG20B, HNRNPDL, HOMER3,
HOMEZ, HOOK2, HOXA5, HOXB5, HOXC10, HOXC5, HPS1, HS1BP3, HS3ST2, HS3ST5, HSCB, HSD17B14, HSD17B6, HSD3B7, HSH2D, HTATIP2, HTR4, HTR7, HTRA2, IDH1, IDUA, IFNB1, IFT38, IGFBP3, IGSF11,
IGSF9, IL12B, IL20RA, IL3RA, IL9R, ING5, INHBE, INPP5E, INTS1, IQGAP2, IRAG1, IRAK1, IRAK2, IRAK3, IRF9, IRX6, ISCA1, ITGA10, ITGA4, ITGA8, ITGA9, ITIH1, ITPA, ITPK1, JAG2,
JRK, KCNF1, KCNH1, KCNIP2, KCNJ11, KCNJ6, KCTD11, KCTD18, KCTD19, KCTD6, KDELR1, KDM1A, KDM3B, KHK, KIF17, KIF1B, KIF20B, KIF23, KIFAP3, KLHL11, KLHL24, KMT2B, KREMEN2, KRT83, KRT85,
KRTCAP2, LAMA1, LAMC3, LAMTOR2, LETMD1, LGI1, LGI4, LGR6, LIG4, LIMD1, LIMK1, LIMK2, LIX1, LMO1, LMO2, LMTK2, LPAR3, LPCAT4, LRFN2, LRIG2, LRP8, LRRC15, LRRC59, LRRTM3, LSM11,
LSM4, LSR, LTBP1, LTBP2, LTO1, LYZL4, LYZL6, M6PR, MAD2L2, MADCAM1, MAF1, MAFA, MAN2A2, MAN2B2, MAP2K1, MAP3K3, MAPK14, MAPK3, MAPK9, MAPKAPK5, MAPKBP1, MAPT, MARS1, MARVELD3, MAST1,
MAT2A, MBD4, MC1R, MC3R, MC5R, MCM5, MCPH1, MDN1, MED13, MED19, MED20, MED23, MED4, MEF2D, MEGF10, MEIS3, MELTF, MERTK, MEST, METTL2A, MGAT5B, MGST3, MIDN, MIPEP, MLF2,
MLLT1, MMP15, MMP17, MND1, MOB3B, MORC1, MRGPRE, MRM1, MRM2, MRPL11, MRPL17, MRPL20, MRPL23, MRPL28, MRPL34, MRPL38, MRPL39, MRPS12, MRPS14, MRPS16, MRPS18A, MRPS2, MRPS26, MRPS28, MRPS33,
MRTFB, MTF1, MTMR6, MTNR1A, MUC1, MXD3, MYCL, MYCN, MYH11, MYL6, MYO1A, MYO1B, MYO1D, MYO5B, MYO7A, NAA20, NABP2, NAE1, NAPA, NAPRT, NBN, NCEH1, NCKIPSD, NCOA1, NDUFA3,
NDUFA6, NDUFAB1, NDUFB10, NDUFB7, NDUFC1, NDUFS2, NDUFV1, NDUFV2, NECAB2, NECAP1, NECAP2, NECTIN1, NECTIN2, NEK3, NELL2, NES, NEU1, NEURL1, NFKBIL1, NGDN, NHLRC1, NIFK, NIPAL3, NIPSNAP2, NKD2,
NKIRAS2, NLE1, NME1, NME6, NNMT, NOB1, NOC3L, NOL11, NOL9, NOMO1, NOP10, NOP14, NOXA1, NPC1, NPDC1, NPFF, NPR1, NPY1R, NR1I2, NR2C1, NRARP, NRN1L, NSD1, NT5M, NTRK2,
NUDT8, NUF2, NUP160, OC90, OCRL, OGFR, OLFM1, OLIG2, OMA1, OSCAR, OTOS, OVCA2, OXCT1, OXT, P2RY6, PABPC4, PACRG, PAFAH1B3, PAIP2, PALM, PARL, PARP3, PATZ1, PAX5, PCBP2,
PCDHA1, PCDHA10, PCDHA11, PCDHA12, PCDHA2, PCDHA3, PCDHA4, PCDHA5, PCDHA6, PCDHA9, PCDHAC1, PCDHB10, PCDHB13, PCDHB14, PCDHB15, PCDHB16, PCDHB17P, PCDHB18P, PCDHB2, PCDHB3, PCDHB4, PCDHB5, PCDHGA1, PCDHGA10, PCDHGA11,
PCDHGA2, PCDHGA3, PCDHGA4, PCDHGA5, PCDHGA6, PCDHGA7, PCDHGA8, PCDHGA9, PCDHGB1, PCDHGB2, PCDHGB4, PCDHGB5, PCDHGB6, PCDHGB7, PCDHGC3, PCID2, PCNT, PCNX1, PCP4, PCSK7, PDE1C, PDE5A, PDGFRA, PDGFRL, PDLIM7,
PDRG1, PDZD7, PEG10, PEX10, PEX5, PFDN4, PFKFB3, PFKL, PFN4, PGA5, PGAM5, PGGHG, PHAX, PHKG1, PIDD1, PIGC, PIGO, PIK3R5, PIKFYVE, PINK1, PIP5K1C, PIP5KL1, PIPOX, PIR, PKNOX2,
PLA2G1B, PLAAT5, PLCB3, PLD2, PLEK2, PLEKHG4, PLEKHG5, PLIN3, PLK2, PLPP4, PLXNA2, PML, PMPCB, POC1A, POLD1, POLM, POLR1F, POLR2C, POLR2H, POLR2J, POLR3A, POLR3E, POU2F1, POU2F2, PPA2,
PPARD, PPFIBP2, PPIF, PPL, PPM1H, PPM1J, PPOX, PPP1R10, PPP1R14A, PPP1R9B, PPP2CB, PPP2R2D, PPRC1, PRCP, PREP, PRKAA1, PRKAB1, PRKAG3, PRMT3, PRND, PRPF18, PRPF4, PRR13, PRRG4, PRSS50,
PSMA1, PSMC3IP, PSMC4, PSMC6, PSMD1, PSMD11, PSMD3, PSMD6, PSMD8, PSTK, PTCH2, PTH2R, PTPN20, PTPN7, PTPRE, PTPRM, PTPRR, PTPRU, PTS, PXN, PXYLP1, QPCT, RAB12, RAB13, RAB1A,
RAB24, RAB27A, RAB29, RAB2B, RAB32, RAB37, RAB3IP, RAB8B, RABGGTA, RAC3, RAD51D, RAE1, RAI1, RALGPS2, RAMP1, RAPGEF1, RARS1, RASD1, RASGEF1C, RASL11A, RASSF5, RBM17, RBM4B, RBPJL, RCC1,
RCOR2, RELT, REV1, REXO1, RFC2, RFC3, RFC4, RFFL, RGS9, RHBDF2, RHOC, RHOF, RHOG, RHOQ, RHOT1, RHOU, RIMBP2, RIN1, RINT1, RIPK1, RMND5B, RND2, RND3, RNF139, RNF14,
RNF144A, RNF150, RNF207, RNF8, RNPEPL1, RO60, ROR2, RPGR, RPL10A, RPL11, RPL13A, RPL18A, RPL26, RPL27, RPL32, RPL35, RPL36, RPL36A, RPL37, RPL38, RPL5, RPL7L1, RPP14, RPP30, RPRM,
RPS14, RPS15, RPS17, RPS19, RPS20, RPS26, RPS29, RPS3A, RPS5, RPS6KA1, RPS6KA3, RPS6KC1, RRAGA, RRH, RRP9, RSF1, RSPH6A, RTCA, RTN2, RUFY4, RUVBL2, RXFP3, RYR2, S100A6, S1PR2,
SAMD4B, SAP25, SAT1, SCAP, SCARA5, SCARB2, SCN3A, SCNN1G, SCPEP1, SCRN2, SDAD1, SDC1, SDF4, SEC24B, SELENOM, SELL, SEMA3C, SEMA3D, SEMA5B, SERINC3, SESN3, SETD7, SF3A3, SF3B2, SFRP4,
SFXN3, SGCE, SGF29, SGPL1, SGSM1, SH2B1, SH3BP5, SH3GL1, SH3GLB1, SH3GLB2, SHCBP1, SHISA2, SHROOM1, SIK1, SIK2, SLC12A9, SLC13A5, SLC14A1, SLC16A11, SLC16A14, SLC16A6, SLC1A4, SLC23A1, SLC25A1, SLC25A22,
SLC25A23, SLC25A37, SLC25A38, SLC25A45, SLC26A6, SLC29A3, SLC2A1, SLC2A3, SLC2A4, SLC2A5, SLC30A5, SLC33A2, SLC35B1, SLC35B2, SLC35E4, SLC35F1, SLC36A1, SLC37A1, SLC37A2, SLC39A13, SLC5A8, SLC6A6, SLC6A8, SLC7A10, SLC7A7,
SLC9A1, SLC9A4, SLC9A5, SLCO3A1, SLITRK5, SMARCD1, SMC3, SMPD4, SMTN, SMYD3, SNAI1, SNAI2, SNAPIN, SNCB, SNRPD1, SNRPE, SNX11, SNX17, SNX18, SNX19, SOCS3, SORCS2, SOX8, SPAG6, SPAG7,
SPART, SPATA20, SPATA3, SPC24, SPOCK1, SRGAP1, SRP9, SSR4, ST6GALNAC6, ST8SIA1, STAG1, STAG2, STAM2, STAT6, STEAP1, STIM1, STK32B, STK4, STK40, STOML1, STX3, SUDS3, SUFU, SUMO3, SWAP70,
SYCE2, SYCP2, SYN3, SYNC, SYNGR1, SYNM, SYT7, TAB1, TAF15, TAF1C, TAGLN2, TAP2, TAS1R1, TBC1D4, TBC1D9B, TCAM1P, TCERG1, TCERG1L, TCF3, TCHP, TCTN1, TEAD2, TERT, TEX19, TEX261,
TFDP2, TGFA, TGFB1, TGM2, THAP11, THBS1, THTPA, TIGD2, TIMM22, TINF2, TIPE2, TIRAP, TLCD1, TLR1, TLR6, TMCO4, TMED4, TMEM101, TMEM106C, TMEM11, TMEM134, TMEM138, TMEM14A, TMEM170A, TMEM181,
TMEM270, TMEM44, TMEM62, TMEM65, TMEM87B, TMTC2, TNFAIP3, TNFRSF11A, TNFRSF21, TNR, TOMM22, TOP1MT, TOR1AIP1, TOR1AIP2, TOR2A, TOX, TOX4, TPBG, TPCN2, TPD52L1, TPD52L2, TPGS1, TRAF5, TRAF6, TRAM1,
TRAPPC3, TRAPPC5, TRERF1, TREX1, TRIB2, TRIM14, TRIM26, TRIM46, TRIP10, TRMU, TRPC4AP, TRRAP, TSEN54, TSFM, TSHR, TSPAN1, TSSK6, TTC19, TTC21B, TTC33, TTC5, TTK, TTLL6, TTYH1, TWSG1,
TXNDC9, UACA, UBE2I, UBE2Q1, UBQLN4, UCHL3, UCHL5, UCK1, UNC45A, UPF3A, UPK2, UQCRB, UQCRC1, UQCRH, USH1G, USP42, USP47, USP9X, UTP3, UTP6, VIPR1, VKORC1, VPS18, VPS36, VPS37D,
VPS4A, WBP2, WDFY2, WDR18, WDR37, WDR41, WDR48, WDR70, WIF1, WNT1, WNT11, WNT7A, WRAP53, XIRP1, XKR8, YARS2, YEATS4, YIF1A, YIPF1, YKT6, YLPM1, YPEL1, YPEL5, YTHDF2, YWHAG,
ZBP1, ZBTB33, ZBTB39, ZBTB41, ZC3H14, ZC3H15, ZC3H7A, ZCCHC4, ZDHHC1, ZDHHC18, ZDHHC6, ZFP2, ZFP41, ZFP64, ZFP90, ZNF235, ZNF385A, ZNF638, ZNG1A, ZNRF1, ZYX, ZZZ3
